GO term: 2-methoxy-6-polyprenolphenol 4-hydroxylase activity
Species: Aspergillus nidulans FGSC A4
Database: Gene Ontology annotations
Description: Catalysis of the reaction: 2-methoxy-6-(all-trans-polyprenyl)phenol + 2 reduced [2Fe-2S]-[ferredoxin] + O2 + 2 H+ = 2-methoxy-6-(all-trans-polyprenyl)benzene-1,4-diol + 2 oxidized [2Fe-2S]-[ferredoxin] + H2O.
Identifier: GO:0120538
Parent terms: is a oxidoreductase activity, acting on paired donors, with incorporation or reduction of molecular oxygen, reduced iron-sulfur protein as one donor, and incorporation of one atom of oxygen
Aspect: molecular function
Evidence codes: IEA electronic annotation

Genes annotated directly (1):
- COQ6: enables, IEA
